# protein heterotetramerization

Organism: Homo sapiens
Source: Harmonizome dataset GO Biological Process Annotations 2023
Set type: biological process
Association: gene-biological process associations from curated gene annotations
Measurement: association by literature curation

The formation of a protein heterotetramer, a macromolecular structure consisting of four noncovalently associated subunits, of which not all are identical. (Gene Ontology, GO_0051290)

Genes (13):
CBR4, CPSF6, CPSF7, FARSA, FARSB, GRIN1, GRIN2B, HSD17B8, KRT1, KRT10, NUDT21, PKD1, PKD2

Link: http://amigo.geneontology.org/amigo/term/GO_0051290
